Gene list: MP:0008852 retinal neovascularization
Species: Mus musculus
Database: Enrichr library MGI Mammalian Phenotype 2017
Set type: genes associated with a phenotype

Genes (13):
Angpt2, Anpep, Apoe, Cbs, Cdh13, Cisd2, H2ax, Klhl20, Limk2, Prph2, Rock2, Rpl24, Vldlr
